PMC7672319-mmc4.xlsx-ApoptosisMSigDB62 ORdeath-REACTOME NRAGE SIGNALS DEATH THROUGH JNK MAPK8
Homo sapiens, Enrichr library Rummagene kinases

Study: PMC7672319
Set type: gene sets mined from supplementary tables of open-access papers
Resource: https://rummagene.com/

Genes (43):
AATF, ABR, AKAP13, ARHGAP4, ARHGEF11, ARHGEF12, ARHGEF16, ARHGEF17, ARHGEF18, ARHGEF2, ARHGEF3, ARHGEF4, ARHGEF6, ARHGEF9, BAD, BCL2L11, ECT2, FGD1, FGD2, FGD3, FGD4, ITSN1, KALRN, MAGED1, MAPK8,
MCF2, NET1, NGEF, NGF, NGFR, OBSCN, PLEKHG2, PREX1, RAC1, RASGRF1, RASGRF2, SOS1, SOS2, TIAM1, TIAM2, TRIO, VAV1, VAV3
